GO term: endocytic vesicle membrane
Species: Canis lupus familiaris
Database: Gene Ontology annotations
Description: The lipid bilayer surrounding an endocytic vesicle.
Identifier: GO:0030666
Parent terms: is a cytoplasmic vesicle membrane; is a bounding membrane of organelle; part of endocytic vesicle
Child terms with annotated genes: clathrin-coated endocytic vesicle membrane (7); phagocytic vesicle membrane (48)
Aspect: cellular component
Evidence codes: IEA electronic annotation; ISS sequence or structural similarity

Genes annotated directly (4):
- RAB11A (RAB11A, member RAS oncogene family): located in, ISS; IEA
- RAB11FIP3 (RAB11 family interacting protein 3): located in, IEA
- CSF3R (colony stimulating factor 3 receptor): located in, IEA
- SCARB2 (scavenger receptor class B member 2): located in, IEA

Further genes annotated to more specific terms (54):
A0A8I3NRG2 A0A8I3RZ11 ANXA3 AP2A1 AP2A2 AP2B1 AP2M1 APPL2 CORO1A DLA-12 DLA-79 DLA88 HVCN1 INPP5B LAMP1 LOC119876868 OCRL P18466 PIKFYVE PIP4P1 PIP4P2 QTRT1 RAB10 RAB11B RAB20
RAB22A RAB23 RAB29 RAB31 RAB32 RAB34 RAB38 RAB39A RAB43 RAB5A RAB7A RAB7B RAB8A RAB8B RAB9A RAB9B RILP SLC11A1 SLC15A2 SLC18A3 SLC48A1 SLC9A9 STON1 SYT7 TAPBP
TBC1D5 TCIRG1 TLR2 VAMP7
